Bordetella avium: curated Gene Ontology annotations
Source: UniProt-GOA
Evidence codes: ISS sequence or structural similarity

cytoplasm (cellular component, GO:0005737)
- metC (Cystathionine beta-lyase): located in, ISS

cysteine-S-conjugate beta-lyase activity (molecular function, GO:0047804)
- metC: enables, ISS
